Phenotype: fermentative growth: normal rate
Species: Saccharomyces cerevisiae S288C
Database: Saccharomyces Genome Database phenotype annotations
Description: Growth while utilizing a fermentable carbon source.

Genes whose perturbation gives this phenotype (1):
- OM14 (Om14p): null, classical genetics PMID:16689936
